# Dent disease 2

Organism: Homo sapiens
Source: Alliance of Genome Resources disease annotations
Evidence codes: IAGP association of genotype and phenotype

A Dent disease that is characterized by low molecular weight proteinuria and other features of Fanconi syndrome but typically do not include proximal renal tubular acidosis and that has material basis in mutation in the OCRL gene on chromosome Xq26.

Associated genes (1):
- OCRL (OCRL inositol polyphosphate-5-phosphatase): implicated, IAGP

Identifier: DOID:0081454
Synonyms: DENT2; dent disease type 2
Parent terms: is a Dent disease
